WASF2
Homo sapiens, Enrichr library BioPlex 2017

Set type: proteins that physically interact with the named protein or belong to its complex
Resource: http://bioplex.hms.harvard.edu/

Genes (14):
- ABI2 (abl interactor 2)
- AMZ1 (archaelysin family metallopeptidase 1)
- BAIAP2 (BAR/IMD domain containing adaptor protein 2)
- CBLC (Cbl proto-oncogene C)
- CCDC27 (coiled-coil domain containing 27)
- EVL (Enah/Vasp-like)
- GJB7 (gap junction protein beta 7)
- HOMER3 (homer scaffold protein 3)
- LHX4 (LIM homeobox 4)
- NCK2 (NCK adaptor protein 2)
- NHSL2 (NHS like 2)
- TIMM50 (translocase of inner mitochondrial membrane 50)
- WASHC3 (WASH complex subunit 3)
- ZNF511 (zinc finger protein 511)
